Organism: Homo sapiens
Source: miEAA, NPInter mature

microRNAs (77):
hsa-miR-1197, hsa-miR-1207-3p, hsa-miR-122-3p, hsa-miR-127-3p, hsa-miR-1283, hsa-miR-1299, hsa-miR-130a-3p, hsa-miR-130b-3p, hsa-miR-143-3p, hsa-miR-144-3p, hsa-miR-149-3p, hsa-miR-150-3p, hsa-miR-15a-3p, hsa-miR-15b-3p, hsa-miR-16-1-3p, hsa-miR-187-3p, hsa-miR-1912-3p, hsa-miR-195-3p, hsa-miR-1976, hsa-miR-19a-3p, hsa-miR-19b-1-5p, hsa-miR-200b-3p, hsa-miR-200c-3p, hsa-miR-203a-3p, hsa-miR-214-3p,
hsa-miR-2278, hsa-miR-25-3p, hsa-miR-301a-3p, hsa-miR-301b-3p, hsa-miR-3155a, hsa-miR-3186-3p, hsa-miR-3197, hsa-miR-32-3p, hsa-miR-342-3p, hsa-miR-361-3p, hsa-miR-363-3p, hsa-miR-3666, hsa-miR-367-3p, hsa-miR-378a-3p, hsa-miR-378b, hsa-miR-378c, hsa-miR-378d, hsa-miR-378e, hsa-miR-378f, hsa-miR-378h, hsa-miR-378i, hsa-miR-422a, hsa-miR-424-3p, hsa-miR-429, hsa-miR-4295,
hsa-miR-4311, hsa-miR-4325, hsa-miR-454-3p, hsa-miR-4770, hsa-miR-483-3p, hsa-miR-484, hsa-miR-486-3p, hsa-miR-497-3p, hsa-miR-503-5p, hsa-miR-508-3p, hsa-miR-520a-3p, hsa-miR-525-3p, hsa-miR-532-3p, hsa-miR-548d-3p, hsa-miR-608, hsa-miR-6088, hsa-miR-620, hsa-miR-6835-3p, hsa-miR-6838-5p, hsa-miR-760, hsa-miR-761, hsa-miR-873-5p, hsa-miR-889-3p, hsa-miR-92a-1-5p, hsa-miR-92a-2-5p,
hsa-miR-92b-3p, hsa-miR-96-3p

microRNA set: FOSL2
